Organism: Homo sapiens
Source: Harmonizome dataset HMDB Metabolites of Enzymes
Set type: metabolite
Association: protein-metabolite associations by manual literature curation
Measurement: association by literature curation

Genes (34):
- APOA1 (apolipoprotein A1)
- APOA4 (apolipoprotein A4)
- APOA5 (apolipoprotein A5)
- APOB (apolipoprotein B)
- APOC3 (apolipoprotein C3)
- APOE (apolipoprotein E)
- CD36 (CD36 molecule (CD36 blood group))
- CEL (carboxyl ester lipase)
- CES1 (carboxylesterase 1)
- CETP (cholesteryl ester transfer protein)
- CPT1A (carnitine palmitoyltransferase 1A)
- CPT1B (carnitine palmitoyltransferase 1B)
- CPT2 (carnitine palmitoyltransferase 2)
- DGAT1 (diacylglycerol O-acyltransferase 1)
- DGAT2 (diacylglycerol O-acyltransferase 2)
- LIPA (lipase A, lysosomal acid type)
- LIPC (lipase C, hepatic type)
- LIPE (lipase E, hormone sensitive type)
- LIPF (lipase F, gastric type)
- LIPG (lipase G, endothelial type)
- LPL (lipoprotein lipase)
- MGLL (monoglyceride lipase)
- MOGAT1 (monoacylglycerol O-acyltransferase 1)
- MOGAT2 (monoacylglycerol O-acyltransferase 2)
- MOGAT3 (monoacylglycerol O-acyltransferase 3)
- MTTP (microsomal triglyceride transfer protein)
- P4HB (prolyl 4-hydroxylase subunit beta)
- PLB1 (phospholipase B1)
- PNLIP (pancreatic lipase)
- PNLIPRP1 (pancreatic lipase related protein 1)
- PNLIPRP2 (pancreatic lipase related protein 2 (gene/pseudogene))
- PNPLA3 (patatin like domain 3, 1-acylglycerol-3-phosphate O-acyltransferase)
- PNPLA4 (patatin like domain 4, phospholipase and triacylglycerol lipase)
- SLC27A1 (solute carrier family 27 member 1)

Set: TG(22:0/20:2n6/18:3(6Z,9Z,12Z))
Link: http://www.hmdb.ca/metabolites/HMDB46692
